Cd24a
Mus musculus, miEAA, NPInter mature

microRNAs (7):
mmu-miR-136-3p, mmu-miR-191-3p, mmu-miR-30a-3p, mmu-miR-30e-3p, mmu-miR-341-3p, mmu-miR-540-3p, mmu-miR-676-3p
